16919171-Table4
Homo sapiens, Harmonizome dataset GeneSigDB Published Gene Signatures

Study: PMID:16919171
Link: http://genesigdb.org/genesigdb/signaturedetail.jsp?signatureId=16919171-Table4
Set type: PubMedID
Association: gene-PubMedID associations by PubMedID of publication reporting gene signature
Measurement: association by data aggregation

Genes (46):
ACAT1 ADH1C AQP8 BTG1 CA1 CA12 CA2 CA4 CA7 CASP7 CEACAM7 DSC2 EMP1 EPB41L3 FAM107A FAS FUCA1 GDPD3 HMGCL HPGD KIF13B KIF5C KLF4 LPAR1 MEF2C
MUC4 NDRG2 PBLD PDCD4 PDE9A PLPP1 PPP2R3A RPS6KA5 SGK2 SHOC2 SLC26A2 SLC26A3 SLC30A10 SLC4A4 SLC9A2 SMAD2 SOCS2 TMPRSS2 TSPAN7 UGDH VAPA
